Organism: Homo sapiens
Source: miEAA, NPInter mature

microRNAs (2):
- hsa-miR-154-3p
- hsa-miR-487a-3p

microRNA set: ANKUB1
